# actin filament bundle retrograde transport (GO:0061573)

Organism: Homo sapiens
Source: miEAA, GO Annotations indirect mature

microRNAs (2):
hsa-miR-1-3p, hsa-miR-106b-5p
